# Hypermagnesemia

Organism: Homo sapiens
Source: Harmonizome dataset DisGeNET Gene-Phenotype Associations
Set type: phenotype
Association: gene-phenotype associations curated from genetic association studies
Measurement: genetic association by data aggregation from genome-wide association and other genetic association studies

An abnormally increased magnesium concentration in the blood. (Human Phenotype Ontology, HP_0002918)

Genes (7):
- CLCNKB (chloride voltage-gated channel Kb)
- GNA11 (G protein subunit alpha 11)
- CLDN10 (claudin 10)
- AP2S1 (adaptor related protein complex 2 subunit sigma 1)
- SLC12A3 (solute carrier family 12 member 3)
- ALDOB (aldolase, fructose-bisphosphate B)
- CASR (calcium sensing receptor)

Link: https://www.disgenet.org/browser/0/1/0/C1522135
